# WAY-297342

Organism: Homo sapiens
Source: Probes & Drugs

Targets (6):
- ALDH1A1 (aldehyde dehydrogenase 1 family member A1): biochemical pActivity 4.45
- AMPC: biochemical pActivity 4.05
- FLT3 (fms related receptor tyrosine kinase 3): biochemical pActivity 5.96
- MAPT (microtubule associated protein tau): biochemical pActivity 5.25
- NPC1 (NPC intracellular cholesterol transporter 1): biochemical pActivity 5.25
- RAB9A (RAB9A, member RAS oncogene family): biochemical pActivity 5.45
